NEUROMUSCULAR DISORDER, CONGENITAL, WITH DYSMORPHIC FACIES
Homo sapiens, Rat Genome Database disease ontology annotations

This disease is an autosomal recessive disorder characterized by impaired skeletal muscle development, usually resulting in hypotonia and secondary joint contractures, and dysmorphic facial features. Features are apparent from birth.

Identifier: DOID:9005257
Synonyms: congenital neuromuscular disorder with dysmorphic facies; NMDF
Parent terms: is a Facies; is a Muscle Hypotonia
Evidence codes: IAGP association of genotype and phenotype

Genes annotated directly (1):
- FILIP1 (filamin A interacting protein 1): IAGP from ClinVar; IAGP from OMIM; IAGP from ClinVar PMID:25741868
